# Digestion and absorption

Organism: Homo sapiens
Source: miEAA, miRPathDB Reactome mature

microRNAs (1):
hsa-miR-335-5p
